xenobiotic detoxification by transmembrane export across the plasma membrane
Saccharomyces cerevisiae S288C, Gene Ontology annotations

A process that reduces or removes the toxicity of a xenobiotic by exporting it outside the cell.

Identifier: GO:1990961
Parent terms: is a xenobiotic export from cell; is a export across plasma membrane; part of detoxification
Aspect: biological process
Evidence codes: IBA biological aspect of ancestor; IC inferred by curator; IEA electronic annotation; IGI genetic interaction; IMP mutant phenotype; ISA sequence alignment; ISS sequence or structural similarity

Genes annotated directly (9):
- VMR1 (putative ATP-binding cassette multidrug transporter VMR1): involved in, IGI with PDR3, PDR11, SNQ2, YCF1 PMID:20846144; IMP PMID:20846144
- PDR15 (ATP-binding cassette multidrug transporter PDR15): involved in, IEA
- SNQ2 (ATP-binding cassette transporter SNQ2): involved in, IEA
- ERC1 (Erc1p): involved in, IEA
- PDR10 (ATP-binding cassette multidrug transporter PDR10): involved in, IEA; ISS PMID:19452121
- PDR5 (ATP-binding cassette multidrug transporter PDR5): involved in, IMP PMID:9450972; IEA
- YDR338C (uncharacterized protein): involved in, IC; IEA
- YHK8 (Yhk8p): involved in, ISA PMID:9046086
- FLR1 (Flr1p): involved in, IGI with PDR3 PMID:10572257; IMP PMID:10572257; IGI with YAP1 PMID:9235926; IBA; 1 more
